Set: Flavopiridol hydrochloride TTD 00008047
Species: Homo sapiens
Database: Enrichr library DSigDB
Set type: genes related to a drug: targets, kinase assay hits, perturbation signatures and literature links
Resource: http://tanlab.ucdenver.edu/DSigDB/DSigDBv1.0/

Genes (20):
AR, CCND1, CDK1, CDK2, CDK4, CDK5, CDK6, CDK7, CDK8, CDK9, CYP19A1, EGFR, ESR1, NR1H4, NR3C1, PPARD, PPARG, PYGM, TDP1, VDR
